GO term: chromosome, centromeric region
Species: Candida tropicalis MYA-3404
Database: Gene Ontology annotations
Description: The region of a chromosome that includes the centromeric DNA and associated proteins. In monocentric chromosomes, this region corresponds to a single area of the chromosome, whereas in holocentric chromosomes, it is evenly distributed along the chromosome.
Identifier: GO:0000775
Synonyms: centromere complex; chromosome, centric region
Parent terms: is a chromosomal region
Child terms with annotated genes: condensed chromosome, centromeric region (13); CBF3 complex (1); chromosome, centromeric core domain (1)
Aspect: cellular component
Evidence codes: IEA electronic annotation

Genes annotated directly: located in, IEA (8):
CSE4 CTF5 CTRG_02434 MCD1 MIF2 MTW1 NUF2 SGO1

Further genes annotated to more specific terms (11):
IPL1, DAD2, ORC4, SKP1, CTRG_02136, DAM1, CTRG_05667, CTRG_04408, MAD2, DAD1, MCM2
